microRNA set: dopamine:sodium symporter activity (GO:0005330)
Species: Mus musculus
Database: miEAA, GO Annotations indirect mature

microRNAs (24):
- mmu-miR-412-3p
- mmu-miR-5127
- mmu-miR-1b-3p
- mmu-miR-471-3p
- mmu-miR-3097-5p
- mmu-miR-129-1-3p
- mmu-miR-295-3p
- mmu-miR-1896
- mmu-miR-5125
- mmu-miR-694
- mmu-miR-291a-3p
- mmu-miR-302d-3p
- mmu-miR-105
- mmu-miR-129-2-3p
- mmu-miR-3064-5p
- mmu-miR-150-5p
- mmu-miR-302a-3p
- mmu-miR-302b-3p
- mmu-miR-3110-5p
- mmu-miR-3085-3p
- mmu-miR-3087-3p
- mmu-miR-294-3p
- mmu-miR-1983
- mmu-miR-3470b
